Transcription factor: HNF4G (hepatocyte nuclear factor 4 gamma)
Species: Homo sapiens
Database: ChEA3 tissue library, muscle
Content: genes co-expressed with the factor in samples of this tissue

Co-expressed genes (300):
MYO1A HNF4A CDHR2 CAPN13 PHGR1 CDH17 REG4 CLRN3 MUC13 CLDN3 NR1I2 BTNL3 MEP1A MUC17 VIL1 PRR15L MISP FABP1 ISX TRIM15 PLS1 AMN CLCA1 POF1B SLC44A4
PLAC8 ZG16 TFF3 SI LGALS4 EPS8L3 NHERF4 LRRC31 AGR3 CFTR B3GALT5 B3GNT3 S100P TMIGD1 TMEM45B ACSL5 ADAMDEC1 CEACAM6 SLC17A4 TMPRSS2 B3GNT7 NXPE1 ELF3 ERN2 KRT20
SLC30A10 MUC5AC GUCA2A TRIM40 FCGBP TMPRSS4 QTRT1P1 GPR15LG MS4A1 FXYD3 A1CF ST6GALNAC1 AOC1 AGR2 PIGR SLC26A3 ABO ST14 GCNT3 CA1 TRPM6 CEACAM7 C9orf152 CEACAM1 FAM177B
RNF43 EPCAM RP11-747H7.1 CBLC TSPAN1 CTSE NXPE4 OLFM4 CEACAM5 FAM3D IGHA2 MS4A12 JCHAIN SLC6A7 EHF B3GNT6 CDHR1 AC098826.5 ATOH1 MUC4 RP11-172C16.4 AC069513.1 AC000111.4 MUC5B MUC2
CAPN8 CR2 MUC12 IGHA1 GPR15 IGKV1-9 SPINK4 AC233755.1 TFCP2L1 MUC3A IGKC IGHJ5 RETNLB IGLC2 IGHJ4 IGHV1-18 CTD-2007N20.1 CH17-224D4.2 IGHV3-21 IGHV1-69-2 CLDN8 CH17-60O17.5 RP11-460N11.2 LRATD1 SACK1E
HHLA2 IGKV3-20 IGLV2-14 IGHV3-7 SCNN1B IGHV4-39 IGHJ3P IGKV3-11 IGHV1OR15-4 RP11-361C13.1 IGKV1-5 IGKV3-15 IGHV3-72 DQX1 IGHV4-59 IGLV3-1 IGKV1-6 MOGAT2 IGLV2-8 RAD17P1 IGKV1D-39 SLC39A5 GPA33 GBA3 IGLC3
CLCA4 LA16C-13E4.3 IGHV3-23 ATP2C2 IGHV3-15 RBM47 AIFM3 IGHV3-48 LEFTY1 INSL5 TC2N IGHV1-69 GPR160 IGKV1-12 LY75 IGLV2-11 GPX2 BNIP3P4 IGHV3-11 IGKV1-17 TNFRSF11A SLC15A1 IGHV4-61 TRIM31 FOLH1
SLC35A3 FUT3 IGHV4-34 ADAM28 SLC26A2 ELAPOR1 MYB IGKV1-33 CAPN9 MST1R CRACR2A RP11-203L2.3 RP11-639F1.3 TOX3 IGKV4-1 ENTPD8 IGHV4-28 OTULINL IGHG4 IGHV1-2 MYO5B LCN2 CDHR5 IGLV7-43 AC000111.5
IGHJ2 CLDN7 ENPP7 IGLC1 APOB PNLIPRP2 FRYL LRRC19 UGT1A10 IGLV1-47 IGKJ4 CDH1 ARHGEF38 CDCA4P2 LRIT2 NOX1 CTD-2165H16.3 SLC6A19 IGLV1-40 INAVA IGKJ5 ATP10B GALNT3 EPHA10 IGHV1-46
IGHV5-51 DUOX2 RP11-313J2.1 FOXA2 IGHV4-55 MAP7 IGHV6-1 TFEC PCK1 RASSF6 FABP2 IL22RA1 IGHJ3 PLA2G2A GLRA2 BEST2 CGN CREB3L3 ANO9 SIDT1 IHH IGHV3-33 TJP3 VSIG2 CT55
ESRP1 PDE9A VIP IGHV3-6 FLT3 ZNF831 PSG11 IGKV2D-28 IGHM ANO7 GUCA2B NDUFS5P1 IGKV1-27 CRYBG2 KLHL6 FAM135B SATB2 PIK3CG IGHV3-19 IGKV1-16 FFAR4 IGKV2D-40 ANKRD66 XKR4 MRPS36P2
IGLL5 TMEM225 AC159540.14 IGKV3D-20 TPD52 SACK1F IGKV2-28 ESRP2 IGKV2-24 AKR7L DOCK11P1 CHP2 POU2F3 ANXA13 ATP2A3 SLFN14 FA2H IGKV3-7 AC136616.2 RGS1 ACSM6 ALDOB IGLV6-57 OTC TRAT1
